THRB (Homo sapiens): relations recorded in curated interaction databases

THRB interacts with ACTA2 (IntAct/BioGRID) [PMID 28514442, 33961781]; ACTB (IntAct/BioGRID) [PMID 28514442, 33961781]; ACTBL2 (IntAct/BioGRID) [PMID 28514442, 33961781]; ACVR1 (HPRD) [PMID 9267036]; ADAT3 (IntAct/BioGRID) [PMID 21988832]; ANP32A (BIND/BioGRID) [PMID 15308690]; ARHGAP24 (BioGRID) [PMID 36168627]; ATF2 (IntAct/BioGRID) [PMID 20956942]; BRD8 (BioGRID/HPRD) [PMID 9368056]; BTF3 (BioGRID) [PMID 33644029]; BTG1 (BIND/HPRD) [PMID 15674337]; C1D (BioGRID/HPRD) [PMID 9405624]; CAMK2B (BIND/BioGRID/HPRD) [PMID 15604093]; CCL1 (IntAct) [PMID 33179750]; CCL22 (IntAct) [PMID 33179750]; CCND1 (BioGRID/HPRD) [PMID 12048199]; CNOT1 (IntAct/HPRD) [PMID 16778766]; COPS2 (BioGRID/HPRD) [PMID 7776974, 10207062]; CTCF (BIND/HPRD) [PMID 10625678]; DDX39A (BioGRID) [PMID 32393512]; DNM3 (IntAct/BioGRID) [PMID 28514442]; EIF5B (IntAct/BioGRID) [PMID 30021884]; ESR1 (HPRD) [PMID 9717844]; FMR1 (IntAct) [PMID 31413325]; FOXO1 (HPRD) [PMID 11353774].
THRB interacts with GPS2 (BioGRID) [PMID 17242407]; H3-3A (HPRD) [PMID 16917504]; H3-3B (HPRD) [PMID 16917504]; HDAC1 (HPRD) [PMID 10944117]; HDAC2 (HPRD) [PMID 10508171]; HDAC3 (BioGRID/HPRD) [PMID 10944117, 16917504, 17242407]; HMGN3 (BIND/BioGRID/HPRD) [PMID 15604093]; HNRNPH1 (BioGRID) [PMID 26760575]; HNRNPL (BioGRID) [PMID 28611215]; HSPA4 (BioGRID) [PMID 17242407]; IFNL1 (IntAct) [PMID 33179750]; IL25 (IntAct) [PMID 33179750]; IL31 (IntAct) [PMID 33179750]; JMJD1C (HPRD) [PMID 7776974]; KPNA1 (BioGRID) [PMID 31319097]; KPNB1 (BioGRID) [PMID 31319097]; LIG3 (BioGRID) [PMID 17242407]; LRIF1 (BioGRID) [PMID 17455211]; MECR (HPRD) [PMID 9795230]; MED1 (HPRD) [PMID 9325263]; MED21 (BIND/BioGRID/HPRD) [PMID 15249124]; MED25 (IntAct) [PMID 17641689]; MMS19 (BioGRID) [PMID 11279242]; MPG (BIND/HPRD) [PMID 14761960]; NCOA1 (BIND/IntAct/BioGRID/HPRD) [PMID 9121466, 9171239, 9346901, 9605924, 9751500, 10454579 and 3 more].
THRB interacts with NCOA2 (BIND/BioGRID/HPRD) [PMID 9920895, 10454563, 11435616, 11518802, 12612084]; NCOA3 (BIND/IntAct/BioGRID/HPRD) [PMID 9267036, 9346901, 15604093, 20956942]; NCOA6 (IntAct/BioGRID/HPRD) [PMID 10567404, 10823961, 10866662, 11158331, 11773444]; NCOR1 (IntAct/BioGRID/HPRD) [PMID 7566114, 9121466, 11903058, 14985366, 15336696, 16464943 and 5 more]; NCOR2 (IntAct/BioGRID/HPRD) [PMID 9415406, 9605924, 9751500, 9878542, 10944117, 11518802 and 3 more]; NR2F6 (BioGRID/HPRD) [PMID 10713182]; NRAS (IntAct/BioGRID) [PMID 28514442]; NRBF2 (BioGRID/HPRD) [PMID 10786636]; NRIP1 (BIND/BioGRID/HPRD) [PMID 15604093]; NSD1 (BioGRID) [PMID 23975195]; PARP1 (BioGRID) [PMID 17242407]; PDLIM7 (IntAct/BioGRID) [PMID 28514442, 33961781]; PIK3R1 (IntAct/DIP) [PMID 16446424]; PPARGC1A (BioGRID/HPRD) [PMID 11751919]; PPARGC1B (BioGRID) [PMID 11733490]; PRKDC (BioGRID) [PMID 17242407]; PRMT1 (BioGRID) [PMID 11050077]; PRMT2 (BIND/IntAct/HPRD) [PMID 12039952]; PSMC3IP (HPRD) [PMID 11739747]; PSMC5 (BIND/BioGRID/HPRD) [PMID 7870181, 9368056, 15604093]; RANBP9 (BioGRID) [PMID 16595702]; RARA (HPRD) [PMID 17641689]; ROBO4 (BioGRID) [PMID 14761960]; RXRA (BIND/IntAct/BioGRID/HPRD) [PMID 7746322, 9162076, 9171239, 9368056, 9415406, 9582446 and 3 more]; RXRB (BIND/BioGRID/HPRD) [PMID 9346901, 15604093].
THRB interacts with RXRG (BIND/BioGRID/HPRD) [PMID 9794455, 15604093]; SIN3A (HPRD) [PMID 10944117]; SMARCA4 (HPRD) [PMID 10944117]; SMARCA5 (HPRD) [PMID 16917504]; SMC1A (BioGRID) [PMID 17242407]; SRC (BioGRID) [PMID 14985366]; TBL1X (BioGRID) [PMID 10809664, 17242407]; TBL1XR1 (BioGRID) [PMID 17242407]; THRA (BIND) [PMID 7746322]; TP53 (DIP/BioGRID/HPRD) [PMID 8633054, 11258898]; TRIP10 (HPRD) [PMID 7776974]; TRIP12 (HPRD) [PMID 7776974]; TRIP13 (HPRD) [PMID 7776974]; TRIP4 (BioGRID/HPRD) [PMID 10454579]; TRIP6 (HPRD) [PMID 7776974]; TSG101 (BioGRID) [PMID 10508170]; UBE2I (BioGRID) [PMID 22930759]; XRCC5 (BioGRID) [PMID 17242407]; XRCC6 (BioGRID) [PMID 17242407]; ZNHIT3 (HPRD) [PMID 7776974].
THRB is in a complex with RXRA (IntAct) [PMID 1310350, 7746322, 14681455, 21804933]; RXRB (CORUM) [PMID 9346901].